Gardnerycteris crenulata: curated Gene Ontology annotations
Source: UniProt-GOA
Evidence codes: ISS sequence or structural similarity

mitochondrial electron transport, NADH to ubiquinone (biological process, GO:0006120)
- MT-ND2 (NADH-ubiquinone oxidoreductase chain 2): involved in, ISS

mitochondrial respiratory chain complex I assembly (biological process, GO:0032981)
- MT-ND2: involved in, ISS

NADH dehydrogenase (ubiquinone) activity (molecular function, GO:0008137)
- MT-ND2: enables, ISS

mitochondrial inner membrane (cellular component, GO:0005743)
- MT-ND2: located in, ISS
